Set: cytoskeleton-dependent intracellular transport (GO:0030705)
Species: Caenorhabditis elegans
Database: WormEnrichr library Coexpression Predicted GO Biological Process 2018
Set type: genes predicted for the term from their co-expression with genes already linked to it

Genes (200):
zfp-1, egl-2, unc-70, mep-1, gpb-1, shn-1, epg-5, epi-1, clec-78, cca-1, ptp-3, lam-1, deb-1, unc-51, grh-1, lin-14, egl-10, lin-59, che-12, frm-1, osm-1, acy-3, syd-2, syd-1, unc-41,
aex-3, che-3, tbc-17, sax-7, cam-1, qui-1, let-2, unc-2, nhl-2, exc-7, ssl-1, dys-1, unc-34, nca-2, mgl-2, rbf-1, cmtr-1, kpc-1, col-99, unc-53, mrck-1, unc-31, unc-44, cfi-1, hecd-1,
unc-73, tbc-14, ccb-1, rpm-1, pezo-1, tpa-1, hlb-1, nkb-1, bug-1, ten-1, vps-50, lam-2, apa-2, mca-3, ajm-1, cdh-4, sel-2, vab-19, dep-1, hgap-2, rbc-1, tmc-1, zfh-2, elks-1, camt-1,
tsg-101, rig-6, mlk-1, B0198.3, nep-2, vab-1, ace-2, egl-19, sup-26, sfa-1, mig-6, cbp-1, C24A8.6, daf-3, fmi-1, uig-1, hpo-11, let-805, mab-20, unc-36, klc-2, tub-2, unc-18, chc-1, slo-1,
pat-3, let-711, sup-37, aat-3, pac-1, gpa-7, toca-1, zag-1, agef-1, sad-1, let-526, crb-1, set-16, tln-1, madd-2, egl-30, daf-8, sma-9, gck-4, lrch-1, sdc-3, plc-1, jph-1, gap-1, cst-2,
emb-9, olrn-1, lin-17, uso-1, let-765, spc-1, cdh-3, jmjd-3.1, unc-10, unc-33, syg-1, grk-2, plx-2, unc-16, unc-80, lrp-2, soap-1, jac-1, R09E10.5, egl-8, sec-16A.2, gbb-1, sax-3, plx-1, mec-1,
dgk-1, ceh-44, cpna-5, eat-6, twk-39, chd-3, syg-2, lrk-1, par-1, exc-5, ama-1, rabx-5, unc-79, unc-82, sptf-3, hif-1, src-1, sma-1, rde-12, vab-10, lin-2, dlg-1, gbf-1, nxf-1, unc-32,
ddr-1, clip-1, magi-1, tftc-1, acy-1, ebp-1, kcc-2, F10G7.10, nab-1, atgp-1, zoo-1, myrf-2, unc-13, frm-3, lad-2, jnk-1, unc-68, cls-3, hda-4, che-11, unc-40, mrp-1, eps-8, pat-2, unc-9
